Organism: Saccharomyces cerevisiae S288C
Source: Saccharomyces Genome Database phenotype annotations (part 2 of 2)

Genes whose perturbation gives this phenotype, continued:
- CDC27: repressible, systematic mutation set, Opi- phenotype; overproduction and excretion of inositol in the absence of inositol and choline PMID:24558266
- RRN3: repressible, systematic mutation set, Opi- phenotype; overproduction and excretion of inositol in the absence of inositol and choline PMID:24558266
- CDC33: repressible, systematic mutation set, Opi- phenotype; overproduction and excretion of inositol in the absence of inositol and choline PMID:24558266
- SWC4: repressible, systematic mutation set, Opi- phenotype; overproduction and excretion of inositol in the absence of inositol and choline PMID:24558266
- PEP5: null, systematic mutation set, synthetic medium lacking inositol and choline, Opi- phenotype; overproduction and excretion of inositol in the absence of inositol and choline PMID:16582425
- SMB1: repressible, systematic mutation set, Opi- phenotype; overproduction and excretion of inositol in the absence of inositol and choline PMID:24558266
- VAM6: null, systematic mutation set, synthetic medium lacking inositol and choline, Opi- phenotype; overproduction and excretion of inositol in the absence of inositol and choline PMID:16582425
- MRPL49 (mitochondrial 54S ribosomal protein bL21m MRPL49): null, systematic mutation set, synthetic medium lacking inositol and choline, Opi- phenotype; overproduction and excretion of inositol in the absence of inositol and choline PMID:16582425
- SLD5 (DNA replication protein SLD5): repressible, systematic mutation set, Opi- phenotype; overproduction and excretion of inositol in the absence of inositol and choline PMID:24558266
- POP6: repressible, systematic mutation set, Opi- phenotype; overproduction and excretion of inositol in the absence of inositol and choline PMID:24558266
- PGA1: repressible, systematic mutation set, Opi- phenotype; overproduction and excretion of inositol in the absence of inositol and choline PMID:24558266
- NIC96: repressible, systematic mutation set, Opi- phenotype; overproduction and excretion of inositol in the absence of inositol and choline PMID:24558266
- ERG28: null, systematic mutation set, synthetic medium lacking inositol and choline, Opi- phenotype; overproduction and excretion of inositol in the absence of inositol and choline PMID:16582425
- SNF8: null, systematic mutation set, synthetic medium lacking inositol and choline, Opi- phenotype; overproduction and excretion of inositol in the absence of inositol and choline PMID:16582425
- TRM5: repressible, systematic mutation set, Opi- phenotype; overproduction and excretion of inositol in the absence of inositol and choline PMID:24558266
- PLP2: repressible, systematic mutation set, Opi- phenotype; overproduction and excretion of inositol in the absence of inositol and choline PMID:24558266
- CDC37: repressible, systematic mutation set, Opi- phenotype; overproduction and excretion of inositol in the absence of inositol and choline PMID:24558266
- RTS1: null, systematic mutation set, synthetic medium lacking inositol and choline, Opi- phenotype; overproduction and excretion of inositol in the absence of inositol and choline PMID:16582425
- UME1: null, classical genetics, synthetic medium lacking inositol and choline, Opi- phenotype; overproduction and excretion of inositol in the absence of inositol and choline PMID:16582425
- CDC31: repressible, systematic mutation set, Opi- phenotype; overproduction and excretion of inositol in the absence of inositol and choline PMID:24558266
- RRP45: repressible, systematic mutation set, Opi- phenotype; overproduction and excretion of inositol in the absence of inositol and choline PMID:24558266
- CDC11: repressible, systematic mutation set, Opi- phenotype; overproduction and excretion of inositol in the absence of inositol and choline PMID:24558266
- PEP3: null, systematic mutation set, synthetic medium lacking inositol and choline, Opi- phenotype; overproduction and excretion of inositol in the absence of inositol and choline PMID:16582425
- ACS2: repressible, systematic mutation set, Opi- phenotype; overproduction and excretion of inositol in the absence of inositol and choline PMID:24558266
- PMI40: repressible, systematic mutation set, Opi- phenotype; overproduction and excretion of inositol in the absence of inositol and choline PMID:24558266
- LDB16: null, systematic mutation set, synthetic medium lacking inositol and choline, Opi- phenotype; overproduction and excretion of inositol in the absence of inositol and choline PMID:16582425
- SRP72: repressible, systematic mutation set, Opi- phenotype; overproduction and excretion of inositol in the absence of inositol and choline PMID:24558266
- VPS38: null, systematic mutation set, synthetic medium lacking inositol and choline, Opi- phenotype; overproduction and excretion of inositol in the absence of inositol and choline PMID:16582425
- TRS31: repressible, systematic mutation set, Opi- phenotype; overproduction and excretion of inositol in the absence of inositol and choline PMID:24558266
- NUP82: repressible, systematic mutation set, Opi- phenotype; overproduction and excretion of inositol in the absence of inositol and choline PMID:24558266
- RVB2: repressible, systematic mutation set, Opi- phenotype; overproduction and excretion of inositol in the absence of inositol and choline PMID:24558266
- PFY1: repressible, systematic mutation set, Opi- phenotype; overproduction and excretion of inositol in the absence of inositol and choline PMID:24558266
- TSC11: repressible, systematic mutation set, Opi- phenotype; overproduction and excretion of inositol in the absence of inositol and choline PMID:24558266
- HRR25: repressible, systematic mutation set, Opi- phenotype; overproduction and excretion of inositol in the absence of inositol and choline PMID:24558266
- OPI11: null, systematic mutation set, synthetic medium lacking inositol and choline, Opi- phenotype; overproduction and excretion of inositol in the absence of inositol and choline PMID:16582425
- APL6: null, systematic mutation set, synthetic medium lacking inositol and choline, Opi- phenotype; overproduction and excretion of inositol in the absence of inositol and choline PMID:16582425
- EDE1: null, systematic mutation set, synthetic medium lacking inositol and choline, Opi- phenotype; overproduction and excretion of inositol in the absence of inositol and choline PMID:16582425
- PRE4: repressible, systematic mutation set, Opi- phenotype; overproduction and excretion of inositol in the absence of inositol and choline PMID:24558266
- ARC18: null, systematic mutation set, synthetic medium lacking inositol and choline, Opi- phenotype; overproduction and excretion of inositol in the absence of inositol and choline PMID:16582425
- SUI2: repressible, systematic mutation set, Opi- phenotype; overproduction and excretion of inositol in the absence of inositol and choline PMID:24558266
- UBA1: repressible, systematic mutation set, Opi- phenotype; overproduction and excretion of inositol in the absence of inositol and choline PMID:24558266
- VPS34: null, systematic mutation set, synthetic medium lacking inositol and choline, Opi- phenotype; overproduction and excretion of inositol in the absence of inositol and choline PMID:16582425
- MGE1: repressible, systematic mutation set, Opi- phenotype; overproduction and excretion of inositol in the absence of inositol and choline PMID:24558266
- YEF3: repressible, systematic mutation set, Opi- phenotype; overproduction and excretion of inositol in the absence of inositol and choline PMID:24558266
- VPS24: null, systematic mutation set, synthetic medium lacking inositol and choline, Opi- phenotype; overproduction and excretion of inositol in the absence of inositol and choline PMID:16582425
- HSC82: repressible, systematic mutation set, Opi- phenotype; overproduction and excretion of inositol in the absence of inositol and choline PMID:24558266
- SIN3 (transcriptional regulator SIN3): null, classical genetics, synthetic medium lacking inositol and choline, Opi- phenotype; overproduction and excretion of inositol in the absence of inositol and choline PMID:16582425; null, systematic mutation set, synthetic medium lacking inositol and choline, Opi- phenotype; overproduction and excretion of inositol in the absence of inositol and choline PMID:16582425
- NUP1: repressible, systematic mutation set, Opi- phenotype; overproduction and excretion of inositol in the absence of inositol and choline PMID:24558266
- SSU72: repressible, systematic mutation set, Opi- phenotype; overproduction and excretion of inositol in the absence of inositol and choline PMID:24558266
- SRN2 (ESCRT-I subunit protein SRN2): null, systematic mutation set, synthetic medium lacking inositol and choline, Opi- phenotype; overproduction and excretion of inositol in the absence of inositol and choline PMID:16582425
- SPP382: repressible, systematic mutation set, Opi- phenotype; overproduction and excretion of inositol in the absence of inositol and choline PMID:24558266
- ERD2: repressible, systematic mutation set, Opi- phenotype; overproduction and excretion of inositol in the absence of inositol and choline PMID:24558266
- RSP5: repressible, systematic mutation set, Opi- phenotype; overproduction and excretion of inositol in the absence of inositol and choline PMID:24558266
- OPI1: unspecified, classical genetics, Opi- phenotype; overproduction and excretion of inositol in the absence of inositol and choline PMID:7047296; null, classical genetics, synthetic medium lacking inositol and choline, Opi- phenotype; overproduction and excretion of inositol in the absence of inositol and choline PMID:16582425; null, systematic mutation set, synthetic medium lacking inositol and choline, Opi- phenotype; overproduction and excretion of inositol in the absence of inositol and choline PMID:16582425; 1 more
- MTQ1: null, systematic mutation set, synthetic medium lacking inositol and choline, Opi- phenotype; overproduction and excretion of inositol in the absence of inositol and choline PMID:16582425
- PRP22 (DEAH-box ATP-dependent RNA helicase PRP22): repressible, systematic mutation set, Opi- phenotype; overproduction and excretion of inositol in the absence of inositol and choline PMID:24558266
- TUB1: repressible, systematic mutation set, Opi- phenotype; overproduction and excretion of inositol in the absence of inositol and choline PMID:24558266
- DOP1: repressible, systematic mutation set, Opi- phenotype; overproduction and excretion of inositol in the absence of inositol and choline PMID:24558266
- OPI9 (Dubious open reading frame; unlikely to encode a functional protein, based on available experimental and comparative sequence data; partially overlaps the verified ORF VRP1/YLR337C): null, systematic mutation set, synthetic medium lacking inositol and choline, Opi- phenotype; overproduction and excretion of inositol in the absence of inositol and choline PMID:16582425
- KIC1: repressible, systematic mutation set, Opi- phenotype; overproduction and excretion of inositol in the absence of inositol and choline PMID:24558266
- NUP84: null, systematic mutation set, synthetic medium lacking inositol and choline, Opi- phenotype; overproduction and excretion of inositol in the absence of inositol and choline PMID:16582425
- APL5: null, systematic mutation set, synthetic medium lacking inositol and choline, Opi- phenotype; overproduction and excretion of inositol in the absence of inositol and choline PMID:16582425
- UTP14: repressible, systematic mutation set, Opi- phenotype; overproduction and excretion of inositol in the absence of inositol and choline PMID:24558266
- REG1 (protein phosphatase regulator REG1): null, systematic mutation set, synthetic medium lacking inositol and choline, Opi- phenotype; overproduction and excretion of inositol in the absence of inositol and choline PMID:16582425
- SEC4: repressible, systematic mutation set, Opi- phenotype; overproduction and excretion of inositol in the absence of inositol and choline PMID:24558266
- SAP30: null, classical genetics, synthetic medium lacking inositol and choline, Opi- phenotype; overproduction and excretion of inositol in the absence of inositol and choline PMID:16582425
- PSF2: repressible, systematic mutation set, Opi- phenotype; overproduction and excretion of inositol in the absence of inositol and choline PMID:24558266
- RTS2: repressible, systematic mutation set, Opi- phenotype; overproduction and excretion of inositol in the absence of inositol and choline PMID:24558266
- MUB1: null, systematic mutation set, synthetic medium lacking inositol and choline, Opi- phenotype; overproduction and excretion of inositol in the absence of inositol and choline PMID:16582425
- NDD1: repressible, systematic mutation set, Opi- phenotype; overproduction and excretion of inositol in the absence of inositol and choline PMID:24558266
- CKB2: null, systematic mutation set, synthetic medium lacking inositol and choline, Opi- phenotype; overproduction and excretion of inositol in the absence of inositol and choline PMID:16582425
- RPN11 (proteasome regulatory particle lid subunit RPN11): repressible, systematic mutation set, Opi- phenotype; overproduction and excretion of inositol in the absence of inositol and choline PMID:24558266
- TTI1: repressible, systematic mutation set, Opi- phenotype; overproduction and excretion of inositol in the absence of inositol and choline PMID:24558266
- PGI1: repressible, systematic mutation set, Opi- phenotype; overproduction and excretion of inositol in the absence of inositol and choline PMID:24558266
- NUP145: repressible, systematic mutation set, Opi- phenotype; overproduction and excretion of inositol in the absence of inositol and choline PMID:24558266
- HIP1: repressible, systematic mutation set, Opi- phenotype; overproduction and excretion of inositol in the absence of inositol and choline PMID:24558266
- AGE2: null, systematic mutation set, synthetic medium lacking inositol and choline, Opi- phenotype; overproduction and excretion of inositol in the absence of inositol and choline PMID:16582425
- VPS21: null, systematic mutation set, synthetic medium lacking inositol and choline, Opi- phenotype; overproduction and excretion of inositol in the absence of inositol and choline PMID:16582425
- RNA1: repressible, systematic mutation set, Opi- phenotype; overproduction and excretion of inositol in the absence of inositol and choline PMID:24558266
- SEC10: repressible, systematic mutation set, Opi- phenotype; overproduction and excretion of inositol in the absence of inositol and choline PMID:24558266
- SOG2: repressible, systematic mutation set, Opi- phenotype; overproduction and excretion of inositol in the absence of inositol and choline PMID:24558266
- SEC14: repressible, systematic mutation set, Opi- phenotype; overproduction and excretion of inositol in the absence of inositol and choline PMID:24558266
- RFT1: repressible, systematic mutation set, Opi- phenotype; overproduction and excretion of inositol in the absence of inositol and choline PMID:24558266
- VPS30: null, systematic mutation set, synthetic medium lacking inositol and choline, Opi- phenotype; overproduction and excretion of inositol in the absence of inositol and choline PMID:16582425
- VPS27: null, systematic mutation set, synthetic medium lacking inositol and choline, Opi- phenotype; overproduction and excretion of inositol in the absence of inositol and choline PMID:16582425
- VPS3: null, systematic mutation set, synthetic medium lacking inositol and choline, Opi- phenotype; overproduction and excretion of inositol in the absence of inositol and choline PMID:16582425
- CDC53: repressible, systematic mutation set, Opi- phenotype; overproduction and excretion of inositol in the absence of inositol and choline PMID:24558266
- APS3: null, systematic mutation set, synthetic medium lacking inositol and choline, Opi- phenotype; overproduction and excretion of inositol in the absence of inositol and choline PMID:16582425
- YAF9: null, classical genetics, synthetic medium lacking inositol and choline, Opi- phenotype; overproduction and excretion of inositol in the absence of inositol and choline PMID:16582425; null, systematic mutation set, synthetic medium lacking inositol and choline, Opi- phenotype; overproduction and excretion of inositol in the absence of inositol and choline PMID:16582425
- UBC9 (E2 SUMO-conjugating protein UBC9): repressible, systematic mutation set, Opi- phenotype; overproduction and excretion of inositol in the absence of inositol and choline PMID:24558266
- YPT7: null, systematic mutation set, synthetic medium lacking inositol and choline, Opi- phenotype; overproduction and excretion of inositol in the absence of inositol and choline PMID:16582425
- USE1: repressible, systematic mutation set, Opi- phenotype; overproduction and excretion of inositol in the absence of inositol and choline PMID:24558266
- VPS36: null, systematic mutation set, synthetic medium lacking inositol and choline, Opi- phenotype; overproduction and excretion of inositol in the absence of inositol and choline PMID:16582425
- GPI16 (GPI-anchor transamidase subunit GPI16): repressible, systematic mutation set, Opi- phenotype; overproduction and excretion of inositol in the absence of inositol and choline PMID:24558266
- AFG2: repressible, systematic mutation set, Opi- phenotype; overproduction and excretion of inositol in the absence of inositol and choline PMID:24558266
- VPS74: null, systematic mutation set, synthetic medium lacking inositol and choline, Opi- phenotype; overproduction and excretion of inositol in the absence of inositol and choline PMID:16582425
- ARC40 (Arc40p): repressible, systematic mutation set, Opi- phenotype; overproduction and excretion of inositol in the absence of inositol and choline PMID:24558266
- NET1: repressible, systematic mutation set, Opi- phenotype; overproduction and excretion of inositol in the absence of inositol and choline PMID:24558266
- KEX1: null, systematic mutation set, synthetic medium lacking inositol and choline, Opi- phenotype; overproduction and excretion of inositol in the absence of inositol and choline PMID:16582425
- VPS61: null, systematic mutation set, synthetic medium lacking inositol and choline, Opi- phenotype; overproduction and excretion of inositol in the absence of inositol and choline PMID:16582425
- POL2: repressible, systematic mutation set, Opi- phenotype; overproduction and excretion of inositol in the absence of inositol and choline PMID:24558266
- RPL28: repressible, systematic mutation set, Opi- phenotype; overproduction and excretion of inositol in the absence of inositol and choline PMID:24558266
- VPS35: null, systematic mutation set, synthetic medium lacking inositol and choline, Opi- phenotype; overproduction and excretion of inositol in the absence of inositol and choline PMID:16582425
- PAN1: repressible, systematic mutation set, Opi- phenotype; overproduction and excretion of inositol in the absence of inositol and choline PMID:24558266
- APM3: null, systematic mutation set, synthetic medium lacking inositol and choline, Opi- phenotype; overproduction and excretion of inositol in the absence of inositol and choline PMID:16582425
- SIS1: repressible, systematic mutation set, Opi- phenotype; overproduction and excretion of inositol in the absence of inositol and choline PMID:24558266
- MAS1 (mitochondrial processing peptidase): repressible, systematic mutation set, Opi- phenotype; overproduction and excretion of inositol in the absence of inositol and choline PMID:24558266
- DIM1: repressible, systematic mutation set, Opi- phenotype; overproduction and excretion of inositol in the absence of inositol and choline PMID:24558266

Phenotype: chemical compound excretion: increased (inositol)
Parent terms: is a chemical compound excretion: increased
